GO term: solute:inorganic anion antiporter activity
Species: Macaca mulatta
Database: Gene Ontology annotations
Description: Enables the transfer of a solute or solutes from one side of a membrane to the other according to the reaction: inorganic anion(out) + solute(in) = inorganic anion (in) + solute(out).
Identifier: GO:0005452
Synonyms: inorganic anion exchanger activity
Parent terms: is a antiporter activity
Child terms with annotated genes: organophosphate:phosphate antiporter activity (9); sulfate:bicarbonate antiporter activity (1); chloride:proton antiporter activity (2); chloride:bicarbonate antiporter activity (15); sulfate:chloride antiporter activity (1)
Aspect: molecular function
Evidence codes: IEA electronic annotation; ISS sequence or structural similarity

Genes annotated directly (1):
- SLC22A6 (solute carrier family 22 member 6): enables, IEA; ISS

Genes annotated directly: enables, IEA (17):
- SLC22A8 (solute carrier family 22 member 8)
- SLC25A14 (solute carrier family 25 member 14)
- SLC25A30 (solute carrier family 25 member 30)
- SLC26A1 (solute carrier family 26 member 1)
- SLC26A2 (solute carrier family 26 member 2)
- SLC26A6 (solute carrier family 26 member 6)
- SLC26A9 (solute carrier family 26 member 9)
- SLC4A1 (solute carrier family 4 member 1)
- SLC4A10 (solute carrier family 4 member 10)
- SLC4A11 (solute carrier family 4 member 11)
- SLC4A2 (solute carrier family 4 member 2)
- SLC4A3 (solute carrier family 4 member 3)
- SLC4A4 (solute carrier family 4 member 4)
- SLC4A5 (solute carrier family 4 member 5)
- SLC4A7 (solute carrier family 4 member 7)
- SLC4A8 (solute carrier family 4 member 8)
- SLC4A9 (solute carrier family 4 member 9)

Further genes annotated to more specific terms (17):
- CLCN3 (chloride voltage-gated channel 3)
- CLCN7 (chloride voltage-gated channel 7)
- LOC114669760
- LOC695041 (mitochondrial adenyl nucleotide antiporter SLC25A24-like)
- SLC25A23 (solute carrier family 25 member 23)
- SLC25A24 (solute carrier family 25 member 24)
- SLC25A25 (solute carrier family 25 member 25)
- SLC25A41 (solute carrier family 25 member 41)
- SLC26A11 (solute carrier family 26 member 11)
- SLC26A3 (solute carrier family 26 member 3)
- SLC26A4 (solute carrier family 26 member 4)
- SLC26A5 (solute carrier family 26 member 5)
- SLC26A7 (solute carrier family 26 member 7)
- SLC26A8 (solute carrier family 26 member 8)
- SLC37A1 (solute carrier family 37 member 1)
- SLC37A2 (solute carrier family 37 member 2)
- SLC37A4 (solute carrier family 37 member 4)
